PIN1 (peptidylprolyl cis/trans isomerase, NIMA-interacting 1)
Homo sapiens, ChEA3 tissue library, colon

Content: genes co-expressed with the factor in samples of this tissue

Co-expressed genes (300):
POLR2I, OTUB1, CHMP6, BOLA3, RP11-77K12.1, SLC29A3, BLOC1S4, CCDC159, COMMD7, PEX14, RP11-196G11.1, EMC4, ABCC11, COPE, CDPF1, GSS, NDUFA7, AUP1, NELFE, PRSS3, MRPL43, DTNBP1, C19orf53, PSMD10, MARCHF3,
HAUS7, RBX1, CAAP1, GALT, PEX16, TRIP4, PPP1R7, SPA17, PCTP, DR1, ZNF706, F8A3, SNAPC2, RNF5, ZNF691, ATP5MJ, BORCS8-MEF2B, CTC-487M23.8, WASH3P, NDUFB6, NOL7, ZNF576, CENPM, DAD1, C1orf210,
FSAF1, ZNF226, SH3BGRL3, LRRC24, YIPF2, ATP6AP1, GARIN5A, TBC1D31, ATAT1, DDX49, GTF3C5, FARS2, NDUFC2-KCTD14, OXNAD1, AIFM2, STX5, JOSD2, BBS1, MIF4GD, MRFAP1L1, RP11-20I23.3, RETREG3, ZNF232, FKBP2, COPS5,
KXD1, RP11-561C5.4, RP11-371E8.4, MPV17, CCL15-CCL14, TMEM187, ABHD14B, OSGIN1, AC104532.2, REEP4, DCAKD, TMEM143, TMEM134, ZNF606, EXOSC3, COA4, DMAC1, RPP25L, GTF2E1, C14orf119, EIF2B1, PIK3R2, MFSD8, GOLGA7, ABHD8,
IQSEC2, TSLIG1, DHRS4, BRK1, UBE2L5, CDK2AP2, ABHD13, ZNF687, SIRT7, ECD, NAA38, NDUFA12, BFAR, BABAM1, TMEM230, ADGRF3, MAT2B, PIP4K2C, CISD1, DCAF6, AC241585.1, SQOR, IFI35, ATP5PF, KGD4,
ADRM1, DNAJC15, RP11-80H5.5, STK16, TMSB4XP4, FLYWCH2, NDUFA3, CAMTA1, INTS4, CYTH1, LAMTOR1, SLC35A4, SGSM3, DDX20, ETFRF1, LYPLA2, MRPL34, RANBP3, RP11-849H4.2, BTD, OST4, AC011513.3, BIN3, ATF1, STX8,
DNAJC17, RABGGTA, NPHP3-ACAD11, RNF146, MCEE, ATP23, TMEM69, GNG5, PLPP6, POMK, SNURF, TCHP, RP11-244H3.4, OGDH, ZFP64, PIGF, RP11-977G19.10, PDCL3, SUCLG1, AK8, TMED5, CARD19, ISCA1, PLPBP, SNX8,
FOLR2, SPATA2L, RP4-613B23.5, ATP6V0D1, PRR15L, SLC75A1, NDUFB10, C12orf43, METAP1, DPY19L2P3, TTLL4, MTG1, ANKMY1, SNU13, GATB, PPDPF, ZBTB45, MANSC1, ORC3, MAP1LC3A, ARL6IP6, SRPRB, PMF1-BGLAP, PEX11B, ZFPL1,
RPH3AL, SOX30, C10orf95, UBE2E2, RP5-874C20.8, ZNRF2, WDR83OS, RBIS, SPRTN, C1orf52, CDADC1, NUDT16L2P, TBC1D10A, DFFB, CH507-9B2.1, PARP3, CYP39A1, MTLN, STAM2, PEDS1, RNF25, SDAD1, FLAD1, BRME1, TAPBP,
YIPF5, PRXL2B, ST6GALNAC4, COG1, ZNF346, TENT2, B3GAT3, B3GNT8, MKRN2OS, DHX16, UFM1, OGFOD1, TRABD, TTC33, ATOH1, RP11-474G23.1, CPSF4, TECR, RP11-26J3.4, SYNJ2BP-COX16, RAB7A, PBDC1, COX6B1, MIEN1, MRPL12,
NDUFB4, DHRS4L2, NABP2, TCN2, TPP1, IGFLR1, COX6C, RP11-79P5.10, UQCC5, LXN, SLC25A53, CDK9, AL358852.1, PFN1, MMEL1, SBDSP1, TPST2, SFXN5, OLFML3, CCR10, XRCC1, TMEM258, RAD51B, C20orf96, CXCL14,
TSTD1, NDUFS5, DYNLRB1, NDUFB11, RPS27L, PIN4, CARINH, ZNF767P, EAF2, CHCHD5, COA5, SLC35E2A, RIT1, ACOT8, SPSB3, C2orf76, CCNT2, UBE2L3, NAA16, CUX1, C9orf152, CWC22, ATP5IF1, TREX1, ANAPC10
